Disease: xanthinuria type I
Species: Caenorhabditis elegans
Database: Alliance of Genome Resources disease annotations
Description: A xanthinuria characterized by isolated deficiency of xanthine dehydrogenase that has material basis in homozygous or compound heterozygous mutation in the XDH gene on chromosome 2p23.
Identifier: DOID:0070452
Synonyms: HEREDITARY XANTHINURIA TYPE 1; XAN1
Parent terms: is a xanthinuria
Evidence codes: IEA electronic annotation

Associated genes (3):
- F15E6.6 (Xanthine dehydrogenase): implicated via orthology, IEA based on XDH (Hsa)
- gad-3 (putative aldehyde oxidase gad-3): implicated via orthology, IEA based on XDH (Hsa)
- xdh-1 (xanthine dehydrogenase): implicated via orthology, IEA based on XDH (Hsa)
